# GO0005637 nuclear inner membrane

Organism: Rattus norvegicus
Source: miEAA, miRWalk GO mature

microRNAs (1):
rno-miR-23b-3p
